Organism: Drosophila melanogaster
Source: GTRD 18.06
Method: at least one ChIP-seq meta-cluster of the factor in the promoter, -1000 to +100 bp from the transcription start site

Bound genes (263):
Abl achi Ak6 Akap200 alc Alp1 alph AP-2sigma arm asRNA:CR43469 asRNA:CR43730 asRNA:CR45008 asRNA:CR45895 asRNA:CR45929 Asx Atg18b Atg6 Axn Bap111 BBIP1 Bet5 beta3GalTII cact cav CG10026
CG10151 CG10931 CG11279 CG11586 CG11597 CG11779 CG11882 CG12325 CG12343 CG12746 CG1307 CG13151 CG13344 CG13398 CG13531 CG13887 CG13901 CG14312 CG14610 CG15111 CG15118 CG1648 CG16935 CG17385 CG1910
CG2258 CG2611 CG2656 CG30289 CG30414 CG31140 CG31251 CG31360 CG31875 CG31937 CG32425 CG32700 CG3309 CG34033 CG34288 CG34376 CG3919 CG4074 CG4186 CG42232 CG42307 CG42495 CG42568 CG4259 CG4278
CG44286 CG46303 CG4949 CG5021 CG5281 CG5292 CG5653 CG5746 CG5913 CG5946 CG5986 CG6454 CG6833 CG6966 CG7115 CG7168 CG7272 CG7741 CG8064 CG8135 CG8545 CG8677 CG8765 CG8788 CG8841
CG9356 CG9586 CG9590 CG9801 CG9967 colt conv Cpsf160 CSN5 dbe dgt5 dia DIP2 DnaJ-60 Drep2 Drp1 Edem1 eEF5 Egfr eIF1 eIF2Bdelta EMC2B Eno Ent1 Exd2
fal FBgn0058178 fh Fs(2)Ket garz gbb Gbeta76C Gcn5 Gle1 Glyp goe Golgin104 Gprk2 grp Herp HINT1 Hpr1 HPS4 hyd hyx hzg Idi Kap-alpha3 kipf l(3)73Ah
lncRNA:CR45221 lncRNA:CR45433 lncRNA:CR46257 loaf Lsm10 Mad1 Mau2 Mdh2 Mgat2 mip130 mRpS31 mrva mthl2 mus312 nanos Nasp ND-B15 Ndf Neb-cGP nero neur nmd Not1 Nt5c oaf
Obp47b pan Papst2 Pcd PCNA Pglym78 Pi4KIIalpha pico Pisd Plc21C PNPase PNUTS PolD3 PolE4 Polr1B Ppat-Dpck ppk29 Prosalpha5 Prp16 qkr58E-3 r2d2 Raf raskol Rbcn-3B Rfk
Rhau RhoGAP16F roh Rox8 RpL10Ab RpL23 RpL28 RpS15Ab RpS18 RpS28a RpS5b scaf6 scny SdhC SelR Sema1b Shark Sin1 Slh snoRNA:Or-CD11a snoRNA:Or-CD11b snoRNA:Or-CD11c snoRNA:Psi18S-920 Son SoYb
spag Spn88Eb spoon Sps1 squ Ssadh stc stil stwl sub Surf1 Syx7 tai Tcs3 Tctp tej Tina-1 Tip60 TM4SF TM9SF2 TM9SF3 Top2 Tsp86D twin twr
tyf Uqcc1 Usp16-45 Uxt ver VhaM9.7-a VhaSFD wac wcy wde Wdr62 XRCC1 ytr

Factor: Q8SXZ3
